Gene set: flowing
Species: Homo sapiens
Database: Harmonizome dataset GeneRIF Biological Term Annotations
Set type: biological term
Association: gene-biological term associations from literature-supported statements describing functions of genes
Measurement: association by literature curation

Genes (7):
ADAMTS13 CD36 FCGR2B FCGR3A FUT3 THBS1 VWF
